# MYCL (MYCL proto-oncogene, bHLH transcription factor)

Organism: Homo sapiens
Source: ChEA3 tissue library, colon
Content: genes co-expressed with the factor in samples of this tissue

Co-expressed genes (300):
MPEG1, CD101, PIK3R6, FLT3, RPL32P1, FCER1A, RP13-228J13.8, NR4A3, GPR183, SCN4B, HLA-DPA2, MRPL37P1, TTYH2, LRRC18, ZNF710, HLA-DRB4, WDFY4, CLEC4F, KCTD9P1, C10orf71, SMIM35, OR2T2, OR52J1P, HLA-DMA, RP11-404F10.6,
HLA-DPB1, QRSL1P3, CACNA2D3, RP11-404O13.4, C17orf107, OR9Q2, CD207, XCR1, NANOGP4, RRN3P2, C10orf105, CD83, HLA-DQB1, PHACTR2P1, RP11-254B13.4, CIITA, HLA-DOA, NR4A2, OR7E100P, FCGR2C, OR5M5P, SERPINB9, KDM6B, MTRNR2L11, GRK3,
CD1E, RPL23AP1, DISC1, CNGA4, OR2T7, ARL4C, HLA-DRA, LRRC37A15P, ADA2, LY9, CCL22, IGHEP2, ETV6, MS4A14, PHACTR1, CH17-8C20.5, OR10J2P, TET3, KLF3P1, CD86, NONOP2, ADGRE4P, CCL3L1, SMCR8, PRMT2IP,
CPVL, AOAH, ST18, GPR132, LDLRAD4, ZNF331, ZNF267, CYSLTR2, PRMT9, FGD2, ZNF366, NFKB1, MTND4P14, RP11-575G13.2, CD80, EGR2, GPX6, TCP10L3, ZNF516, RPS16P5, OR8B1P, YBX1P8, CD300LB, FAM117B, GAB2,
HLA-DQB2, U82671.8, RPL18P10, PSMD8P1, HLA-DPA1, LILRA1, GPRIN3, GPR31, AC010733.5, SSX5, OR8B2, GNGT2, RP11-404F10.5, ZNF415P1, PTPN22, BANP, HLA-DRB9, CD1C, USP17L6P, PDLIM1P4, RP1-3E10.2, RP11-507K12.1, RP11-1109M24.13, KIR3DL1, TSPAN33,
AMPD2, RP11-34E5.4, MTND5P3, R3HDM2, NCKAP1L, OR2AT4, OR7K1P, ASTL, RP11-727F15.14, OR2T29, FCGR2B, FAM180B, OR7E83P, CD33, RUNX3, CYP11A1, JARID2, DOCK10, CCR5, NUCLEOLINP2, SIGLEC10, TASL, RP11-147B8.4, CAP2P1, GCSAM,
CBL, BMF, LY86, MAP3K1, RNASE13, TAF9BP1, SIGLEC16, ATP8B4, RPS23P8, IL10RA, CCL3L3, HIVEP2, MAGEC3, NME8, DCANP1, KLHL6, ETV3, SCIMP, PAK1, RP11-848G14.5, MVB12B, OR7E136P, RP11-384K6.6, PRR30, CD48,
RP11-12A20.7, TRGV8, PIK3R5, JAML, NAMPTP1, MTATP6P17, HLA-DRB8, RP11-231C14.6, CD4, MTCO1P1, AC013264.1, MARK2P8, ZMIZ1, HLA-DMB, NAPSB, ZFP92, GPR162, CXCR4, RP3-393P12.1, GPR55, DOCK2, OR2L8, KRT82, ANKRD66, RP11-253I19.4,
MTND1P24, OR5AU1, SPDYE5, KRTAP4-2, SPDYE2, MBP, MYLIP, PGAM1P7, CLEC9A, MAN2A2, CFAP99, KBTBD8, RP11-112L18.1, ZSWIM6, DAPP1, MTCYBP3, NPIPB6, MTND5P23, CHMP1B, CELA2B, EMILIN2, NEK4P1, AC011999.1, TET2, SFMBT2,
ERMAP, TIFAB, RP11-638I2.10, RAPGEF1, BCL6, OR51F2, EDEM1, TESK1, CDH23, KPRP, HLA-DPB2, TTC21A, ICOSLG, GLUD1P9, TLR2, CCRL2, MTCO2P7, CD72, OR7E1P, OR2L2, OR56A3, RASGEF1B, RP11-10L12.2, OR1D3P, SIPA1L1,
C5orf58, USP3, SAMHD1, CLEC7A, RP11-274B21.2, EIF4EP1, MTND1P11, MTND5P29, HLA-DRB1, SMR3A, RAB44, BTLA, STK4, NFATC2, RP11-106M3.2, EIF4E1B, CHIA, SLAMF7, OR2AT2P, SRMP1, RP1-319M7.2, TNRC18P1, NBPF11, USP17L9P, H3P6,
MRTFA, PRDM1, RPEP2, RP11-321E2.2, IFI30, SLC25A44, RP11-460E7.8, CAPN3, GOLGA8N, CBFA2T3, AMZ1, RP11-212J19.1, GPR65, TLR6, GLA, PLAUR, AKAP13, MTRNR2L3, OR8U3, RP11-87O11.1, RP11-571F15.2, RP11-458D21.5, NFATC3, RP11-15J23.1, MTND1P14
